nucleotide-binding domain, leucine rich repeat containing receptor signaling pathway (GO:0035872)
Mus musculus, miEAA, GO Annotations indirect mature

microRNAs (1):
- mmu-miR-425-5p
